# WP_HFE_EFFECT_ON_HEPCIDIN_PRODUCTION

Organism: Mus musculus
Source: MSigDB 2026.2.Mm, WikiPathways

Hfe effect on hepcidin production

Members (7):
- Bmp6 (bone morphogenetic protein 6)
- Hamp (hepcidin antimicrobial peptide)
- Hfe (homeostatic iron regulator)
- Hjv (hemojuvelin BMP co-receptor)
- Id1 (inhibitor of DNA binding 1, HLH protein)
- Smad7 (SMAD family member 7)
- Tmprss6 (transmembrane serine protease 6)

Exact source: WP3673
